BRD4 (bromodomain containing 4) (part 11 of 18)
Homo sapiens, GTRD 20.06

Method: at least one ChIP-seq meta-cluster of the factor in the promoter, -1000 to +100 bp from the transcription start site

Bound genes, continued:
ENSG00000274295, ENSG00000253569, ENSG00000250705, AC002064.1, ENSG00000249271, CD109-AS1, ENSG00000258476, RNU6-445P, AC074050.2, ENSG00000277502, ASB11, MIR6718, RNY4P3, AC133539.1, LINC02009, IPO13, NANS, PCDH19, DZIP3, ENSG00000240219, SYTL3, ZC3H8, RPS10-NUDT3, LOC124900238, SNORD18C,
GALNT18, ENSG00000234832, AC108488.1, SMPDL3A, POLN, RN7SL564P, TAB2, VMP1, OPA3, Z93930.2, TPTE2-AS1, LOC122526780, CHMP4B, GOLPH3, ENSG00000231809, N4BP1, ENSG00000227934, GPR183, EIF2AK3-DT, ENSG00000251802, ENSG00000282995, ENSG00000235554, AQP11, AL512380.2, LINC01104,
ENSG00000223393, AC005550.1, LOC124901995, AC093117.1, AL031428.1, LOC340512, FXYD2, LINC01446, DCPS, ALDH3B2, AC017048.3, ENSG00000230886, HDLBP, MLEC, BRD7P5, EIF4E3, ENSG00000154874, ENSG00000237567, LINC02945, RPS11, GABPB1, MAPK8IP1, MYO10, FMO2, ADAM5,
ENSG00000227971, DDIT4-AS1, ING2, LOC124900222, ENSG00000280136, GNRHR2, HEYL, LOC105379350, MIR3664, COL24A1, ENSG00000272459, RIDAP1, ENSG00000270136, ENSG00000227994, ENSG00000256966, ENSG00000236683, CCL19, RHOBTB1, EXOC3L1, SPRYD7, DDX39B, RNA5SP76, AL390726.2, FASTKD4, ENSG00000259367,
KNOP1P2, AC006017.1, CCNB1, ZNF608, PARD3, SENP7, AP002008.1, CDS1, ENSG00000273137, GTF3C6, PCDHGB2, ENSG00000270977, ENSG00000204709, C1QTNF12, ENSG00000271596, OR10AK1P, ENSG00000249838, ENSG00000258210, ENSG00000275559, AL050320.1, RPS24, ENSG00000260057, ZNF843, AC106871.1, OR7E19P,
RPL19P20, UBE2Q2P12, AP001269.4, PIK3CD-AS1, AC100848.1, IER2, ENSG00000282827, AC108067.1, PHF6, CLEC4A, USPL1, PLPPR4, ENSG00000274721, WFDC3, AC103808.6, KRT18P61, BANF1, ENSG00000250257, ENSG00000270812, RNU6-1194P, ENSG00000258957, RELL1, AL354674.1, RPL9, TEX36,
ENSG00000233117, MIR5100, CCDC9, TSTD3, HAO1, ENSG00000228833, SPATA32, ENSG00000254502, ENSG00000214812, MMP19, MIR3186, ASRGL1, FER, ENSG00000259929, LINC00528, PBRM1, RNU6-8, ENSG00000259378, STC2, ENSG00000258420, METRNL, SF3B2, ENSG00000249881, NQO1-DT, GALK2,
SH3GLB1, AL512506.1, AC138932.5, LPCAT3, MTND4LP7, MLN, ENSG00000233044, ZNF677, ENSG00000201078, ENSG00000255059, AC004494.1, ADH7, RNU6-889P, RTCB, PEPD, LOC105375878, ENSG00000236408, ENSG00000238141, PMS2P12, ENSG00000258101, LINC01870, IGLC4, ENSG00000271428, ENSG00000277072, HTD2,
OPN5, SCARNA8, GPX4, AC015967.1, ACTL9, AC023043.4, HAL, GDF1, AC092590.1, ZNF518B, ENSG00000257319, LINC01115, KRT18P65, AC027243.1, GOT2P3, AC245884.10, GCNT2, MIR382, TRIM10, CT47C1, AC007218.1, ENSG00000267742, CCPG1, RASAL1, NOL11,
GAPDHP51, DNAH5, KCTD20, LOC100421385, WASL, AL023806.2, HLA-DRB6, RN7SL316P, FAM167B, FCF1P10, RPS20P6, PLB1, GFM2, ENSG00000233590, ENSG00000225742, RBMX2P1, AC137590.2, AP005432.1, ENSG00000279117, CFAP43, IL6-AS1, HIRIP3, PNRC1, MKRN7P, LOC100887072,
ZBTB6, DKC1, HTR1A, HLCS, AL589935.1, OMD, IFNL3, UQCC1, FBLN1, AC018953.1, MUC5AC, ENSG00000234043, AL049836.2, GPR87, MSANTD4, L3HYPDH, MRPL17, RAB43, SUPT20HL2, RNA5SP62, TRG-AS1, GON7, ANAPC13, LOC124900517, GNB1L,
BLOC1S2, SRGN, PPP2R3C, SSBP2, AL391119.1, NME6, RPL26P8, ENSG00000255951, ENSG00000235361, RNU2-45P, AC133961.1, RUSC1, NOCT, FSCN3, ENSG00000227556, INPP4B, RAB27B, B4GALT3, SLC39A13, ROR1, RNU6-801P, AL157387.1, AL136295.7, CEP164P1, FILNC1,
ATG3, ENSG00000280254, CSN3, RPS27P5, ZNF589, ENSG00000231445, SNX22, CYP2F1, KCTD19, HMGCL, COL4A3, BCORL1, ENSG00000270980, BCL11B, LOC100129589, ENSG00000227813, BSNDP4, AC069185.1, PCDHB16, LOC105373440, SMIM3, SPATA20, LOC105372753, DPYD, SEC16A,
CSKMT, IGLV3-9, ENSG00000259357, LOC100129923, ENSG00000266943, LRP12, TRIM54, LINC01812, ENSG00000231726, CCR5AS, CSF2RBP1, HDAC11-AS1, SLC17A1, AKR1C1, MIR4443, RAMACL, ECT2, ENSG00000171570, SLC30A4, ENSG00000237539, KGD4, KCNA3, LOC105377672, ENSG00000229023, DNAJC3,
CCP110, HMGB1, OR10V3P, TNFRSF1B, AC104534.1, DEF6, ENSG00000234460, GEMIN6, AC108727.2, GPAT4, HAUS7, AC130324.1, PPP2R5E, ENSG00000248702, ENSG00000265888, RNU2-5P, HEPN1, AC106820.4, ENSG00000258285, AC079352.1, ENSG00000266997, FOCAD-AS1, AC009654.1, CCL26, ENSG00000241622,
AC020659.2, RN7SL610P, ENSG00000178082, ZPBP2, ONECUT2, ENSG00000238143, ENSG00000112541, ENSG00000203706, ENSG00000242735, LINC02139, RN7SL559P, ENSG00000276318, SQLE-DT, ENSG00000259918, AC005329.3, FEM1C, ENSG00000254992, MIR762, ENSG00000223864, ARHGAP31, ENSG00000229670, LRRC3-DT, NOD1, RN7SL216P, COL23A1,
AC016813.1, LCT-AS1, DOCK3, ENSG00000237836, RGSL1, LINC01886, ENPP7P2, MMP28, HNRNPH3, ENSG00000259781, NEUROD6, CES1, MYRF-AS1, IFIT5, KRT15, IGBP1, MIR4688, ENSG00000212961, AC002563.1, AC008543.4, GNA11, ENSG00000223841, RPL34P35, GSDMD, ZNF493,
ZNF501, AC245060.2, NR0B1, AZGP1P1, LINC02393, RPH3A, ENSG00000230526, ENSG00000225728, BMP2, ENSG00000236750, RAB3GAP1, AC130651.1, MIR563, AC008406.3, ENSG00000223538, PDXDC2P-NPIPB14P, AC008667.3, ENSG00000249149, ENSG00000229228, LINC02072, ENSG00000254812, C22orf39, AC015961.2, CATIP-AS2, LINC02518,
AC021683.1, LCN9, SIX6, ENSG00000234478, EPCIP, SMARCE1P7, NFIA-AS2, KRT18P36, YIPF7, LOC124904710, MIR381HG, ENSG00000230617, AC005100.1, MARK3, ACTBL2, MAPK10, LTF, DLEU7-AS1, ENSG00000253975, CHCHD4P5, ODC1, CRYGA, RNU6-1227P, SPIN1, RN7SKP278,
AC092567.1, TMEM245, AC079336.3, NR6A1, ENSG00000250921, AL591845.1, CBY3, LIMA1, PRR29, ENSG00000249312, PPP3CB, SLX4, ZNF415, RNU6-710P, SERTAD4, ENSG00000225979, ENSG00000255054, SMIM1, ENSG00000255128, ENSG00000228407, MT1M, ACOT12, LOC124903587, RNU4-68P, LINC01696,
IMPACT, OSGIN2, LOC101929305, LINC01750, AC073508.3, DET1, LINC02024, LYPLAL1, AC008805.2, LAMP1, LINC01029, ENSG00000255763, ENSG00000230593, ENSG00000276431, CPNE1, BTBD10P1, CCDC186, RGS7BP, MAGEA10, AC131009.3, BOD1, FDX1, RPS20P29, MYRFL, ENSG00000249226,
RPS4XP21, CNTNAP4, CAMSAP2, ENSG00000279348, AP001469.2, MRTFB, ENSG00000274775, NOTUM, AP001372.3, ENSG00000283117, BGN, PFN3, FAM157D, ERICH5, CRIP1, CST13P, CNTFR, SNHG3, CD300LF, RPS6P17, MTMR7, ENSG00000250913, ENSG00000253512, CTBP1-DT, LOC100421173,
LTC4S, IER5L, SCARNA12, ENSG00000206145, AP001266.2, AC007292.2, C22orf31, LOC100419712, RN7SL329P, ENSG00000259053, LINC01477, MRGPRX13P, AP001434.1, ENSG00000224967, OLFML2B, ENSG00000283445, ENSG00000239405, NR2F2, CD226, ENSG00000223282, COPS7B, ENSG00000270322, LOC101929698, SEPTIN7P11, ENSG00000260702,
ACSS2, ENSG00000277327, PELO, AC023051.1, ENSG00000232600, AC011473.1, ZBTB41, DND1, DNAJA3, H2AC20, SNORD124, ENSG00000278967, ENSG00000234262, TRAV12-3, DPEP2, RN7SL104P, ENSG00000243280, KIF1B, MIR3914-1, MIR4648, TNFRSF13B, ENSG00000228372, COL9A1, AP003025.1, LOC124906377,
BAZ2B-AS1, ENSG00000223928, TMEM143, P3H2-AS1, AL133279.2, PLPPR5-AS1, RAP2C, ENSG00000218499, AC078802.1, AC006205.1, TMEM38B, AP003128.1, OR7E99P, ENSG00000254027, PPIL1, ENSG00000279640, RWDD4, LILRP2, CHRD, AKAP8P1, ENSG00000258892, QRICH1, SNAP25-AS1, ENSG00000258301, AP000355.1,
ALPG, CUL5, LTBP2, ENSG00000229892, RNU6-491P, DRG1, ENSG00000260170, ENSG00000272282, BRCA1, CXCR3, AC103719.1, AC093788.1, SNORA4, TIPE1, RPS27P18, RNU6-132P, MIR187, PSMA4, NREP, ZC3H7A, LST1, MROH3P, NXT2, ARG1, AL451047.1,
ZNF527, ENSG00000235579, RNA5SP286, RNF103, ARHGEF28, LINC01550, AC092068.3, AC007223.1, HLX, RPL9P33, RACK1P2, ENSG00000272170, LOC124901051, ENSG00000283265, AC010082.1, LYN, LINC02358, ENSG00000279412, CDSN, NBPF1, ENSG00000279340, MARCKSL1, KLHDC4, MLKL, ENSG00000230105,
ENSG00000233263, ENSG00000279439, RN7SKP2, ARHGEF4, FBN1-DT, HLF, PHKA1, SRSF8, DUT, KIF21A, SYCP3, SBSN, SNAP91, AC073487.1, OR1M1, AC000067.1, AL713965.1, RETREG3, DENND4B, HSPA9, P2RX1, SAMD3, ECHDC2, FXYD6-AS1, RNF212,
VWA5A, RPS9P3, ENSG00000229961, TENT5D, AC009365.4, S1PR2, AC073323.1, REG1A, ANKRD7, FCRL5, SPATA31F3, POSTN, EDAR, IGHEP1, ENSG00000237173, ASB2, ENSG00000224144, GCM1, CR1L, LINC01559, MAP1LC3A, PTOV1P1, FYB1, C4orf50, ENSG00000274755,
IFFO1, SLCO1C1, ENSG00000225400, AC107375.1, PLA2G2F, KLHL2, AL162311.1, ENSG00000213997, GABRG1, SPAG8, ERMARD, TRBV10-3, RPL24, AC092966.1, ENSG00000275811, CPS1-IT1, AC013468.1, HLA-F, AC103952.1, ZNF84, ENSG00000249947, MIR3128, LL0XNC01-250H12.3, ENSG00000280220, ENSG00000274150,
RPS7P4, INHBB, ENSG00000224666, ARMC3, LOC124900471, CTBP2P4, AC010542.2, MIR27A, DMRTA1, ENSG00000245662, ZDHHC16, ENSG00000251311, XCL2, DICER1, RRP7BP, ENSG00000277576, RNVU1-22, BTBD10, CES4A, AC044839.2, SH3GL3, AC092807.1, AL353801.2, RIPPLY2, AL645608.7,
RPS6KC1, RACK1, S100B, LGI4, CCDC28A, F12, ENSG00000258540, RN7SKP94, PEX11G, AC131391.1, MRGPRX7P, RNU6-235P, TCF19, ENSG00000232494, FKBP3, AC112211.1, RNU5A-5P, PRB2, CLDN25, ENSG00000219274, ENSG00000271889, USP3, ENSG00000213985, ADAP1, MRPS15,
SP2, ENSG00000183514, TMEM260, HNRNPD, ENSG00000249307, LPL, ENSG00000233448, TAX1BP3, RNU6-650P, EGFL6, LOC124903099, CAVIN4, RN7SL140P, SETDB1, EXOSC10, IGHV4-28, MAP3K9-DT, XAGE5, TMEM266-AS1, CITED1, AC110921.1, AZU1, MIR6892, ENSG00000225369, AP005273.1,
KRT8P49, ENSG00000271918, ENDOV, ZNF37A, ZFP91P1, ENSG00000271380, CHRNA9, ENSG00000267554, NMI, BLTP1, HDAC4, ENSG00000202260, ENSG00000231626, POLR3A, AC023194.3, SNORD63B, SELENOI, NOTCH4, THYN1, AGGF1P9, GPR161, MGC12916, FLNA, LINC02361, ENSG00000264772,
ADGRF1, ENSG00000204584, RUMY2, PGK1, ENSG00000271357, NUP43, RUNX2, ZHX3, ENSG00000231728, PRDM4, LINC01363, ENSG00000258981, AP000997.3, TBC1D22B, LINC01409, CEP295NL, FAM199X, KANSL1, ENSG00000280216, BDH2, FAM184B, HAS3, AL355112.1, CCT6P1, AP001619.1,
PCDH10, EIPR1, ENSG00000248128, CDYL-AS1, ENSG00000279766, AP005328.1, CFL1P8, RN7SL230P, HPSE2, PTPRS, MTF1, AC091027.1, TMEM82, AC110792.3, LOC105274304, BARX2, PSMD9, ENSG00000237662, MMP11, AFAP1, RNU6-1149P, ENSG00000237754, ZNF324B, ENSG00000250330, CLEC5A,
SURF2, PTPN22, ARGLU1, SNX25P1, AC092718.4, ENSG00000228111, ENSG00000277766, ADAM3B, MIR5685, SH3PXD2A, CD3G, ENSG00000280150, ENSG00000260018, RAB35-AS1, KCND3, HBG1, ABHD12, PCDH12, HSD11B1L, GALNT8, TTC9C, NDUFA12, TMEM215, HBEGF, NUS1,
ANKRD30A, ENSG00000278852, TMPRSS11F, DGKQ, RNF114, SEPTIN5, CXCR4, ENSG00000234607, ENSG00000225675, ENSG00000242703, ENSG00000268163, ASB9, PRSS2, CAPN5, ENSG00000219222, CA6, ENSG00000260774, NYAP2, NHP2, TMC3, ERGIC3, SLC38A4, ENSG00000260971, RN7SL741P, AFP,
BX322234.2, ENSG00000228067, ENSG00000183432, TMEM185B, LINC01940, OR6N2, AC005726.1, SPATS1, HSPD1P10, SEMA6D, ENSG00000276722, MBD4, METTL5P3, MIR4312, LINC02639, GPR15LG, RACGAP1, ENSG00000255606, SLC35F4, SUGCT, MIR3684, AC243773.2, GDF11, SLC15A2, ENSG00000268267,
ENSG00000275589, USF3, AQP12A, AC018685.2, SNX18P2, MIR609, CHLSN, ODF1, RN7SL33P, DEFA7P, ABCA2, AC091132.2, ENSG00000266955, LINC01163, P4HA2-AS1, LINC02525, MIR4659A, AC005154.3, ENSG00000237655, AC131649.1, AC007342.1, CCDC85B, RCC2P8, CXCL1, ENSG00000233021,
CDHR1, TBX21, PCGF3-AS2, ENSG00000259652, ENSG00000255354, ENSG00000261080, RAD54L, LOC101927040, ACTR1A, ZNF692-DT, LOXL2-AS1, SLC6A8, TBC1D8B, STARD8, AP000347.2, SHANK2-AS3, HOMER3, ENSG00000271400, HNRNPA3P11, TXNDC12-AS1, SPNS1, RNU7-90P, AL122125.1, RCAN2-DT, ODR4,
ENSG00000279010, PDZD2, AC009495.1, TRAJ25, LOC105376713, MED28, ALKBH2, IDH1-AS1, SOWAHC, CDC7, SRR, RPL10P12, MRRFP1, RNU6-442P, LINC02980, KLHDC2, COL4A4, SLC36A1, SLC19A3, CD14, LINC00622, AP2S1, PARS2, RNU6-588P, CMTM1,
RSPH6A, ENSG00000259099, AL109610.1, NDUFS5P2, TUBG2, SLC41A2, CYCSP56, ABCB7, TRERF1, C19orf18, ENSG00000268804, ENSG00000249140, AP001267.2, RN7SL819P, EFEMP2, RN7SL516P, ENSG00000253810, MIR645, LINC01824, TPRG1, RCCD1, RN7SL517P, LINC00592, PEX3, COPS7A,
TMEM63B, ENSG00000233183, SGO1, ENSG00000235036, DUSP7, POU2AF1, RNU6-1141P, LYRM1, SLC1A6, GTF2H3, DHX38, TMED10, ENSG00000240050, LOC101929372, LINC01607, ENSG00000181222, GLS2, ENSG00000228685, NREP-AS1, POF1B, TLR9, ANKRD29, ENSG00000243243, ENSG00000271857, AC008083.4,
ENSG00000270449, ENSG00000283142, SPRR2A, AC097372.2, PFKFB3-AS1, GDI2P2, AC009509.4, MIR4269, UBE2V2P4, ENSG00000280348, AC104463.1, ENSG00000248909, AC026688.2, MST1R, RPLP0P11, AC091987.1, IFITM4P, RMND5B, EIF3F, CDH17, OSTCP2, ATP5ME, AC012588.1, AC025423.4, AL445649.1,
AC009309.1, AC091163.1, ENSG00000213513, NFAT5, ARL16, CD68, HBZ, MIR324, TUT1, PARP14, MIR655, AL049780.2, PIM1, AC012081.1, DDX43, RNU6-1245P, AC069234.5, ENSG00000230946, DRC11, RPS6, ENSG00000259179, TYR, ENSG00000279122, AC025031.4, IGSF10,
COASY, VPS51, LOC100420424, ITPRID2, EMB, ZNF652, NOL6, FITM1, ZBED8, RNA5SP54, ITGA2B, RNU6-1003P, AL022323.3, VPS11, AC011374.1, RPL21P93, SETMAR, ENSG00000263917, C19orf25, AC004908.2, COMP, GNG13, LOC646870, ENSG00000199691, NIPSNAP3B,
GLYATL3, PDPN, AC021491.4, AL356740.1, RASD1, ONECUT1, KRT19P3, SUV39H2, ENSG00000235525, AC002091.1, ENSG00000119812, RNU6-1220P, ENSG00000227304, AC093072.1, ARLNC1, ENSG00000237885, AC112512.1, LINC01303, RPL12P7, ATAD3A, RNU1-93P, ENSG00000214009, ENSG00000270870, IGHV7-34-1, ENSG00000279074,
ADAM10, AC006042.1, ENSG00000227121, ENSG00000233073, DYNC1H1, EXTL2, SPACA6, LY6G5C, RNF25, RNU5F-7P, MIR4278, AC005008.2, SNX5, PAFAH1B1, NRXN1-DT, DDR1, PQBP1, AC087276.3, SHROOM1, KDM6A, AMOTL1, ZNF341, ENSG00000204053, NTN3, ANGPTL1,
ENSG00000213539, MEIOSIN, SLC41A3, IRGQ, AC136424.2, ENSG00000248350, KCNA7, TUBAL3, REG3A, AJ239322.2, PDZD9, ENSG00000267292, SMAD3, PHC2, PLA2G7, PRKRA, LOC105374655, LINC02078, ENSG00000267744, PENK-AS1, AL390718.1, OPN3, HNRNPCP6, AC100871.2, RP2,
PSMA3, DLG1, ENSG00000266604, MT-TI, ENSG00000280135, RDH14, CT66, STX1A, ENSG00000214380, KPNA3, RNU6-606P, RPL23AP21, RNU6-1216P, ESAM-AS1, AC009464.1, ENSG00000279187, RPL21P7, POPDC1-AS1, MTCO3P12, LOC124906343, ERCC4, TUBB8B, LOC101927825, ENSG00000257539, MICU2,
ATP5F1D, ENSG00000223725, DNAJC25-GNG10, GNAI3, FGF5, ABCA10, ENSG00000231566, ACSF2, FAM133FP, AC040174.2, IL1R1, IRF1, ENSG00000219095, RN7SL815P, AC063926.1, PDZD8, RPS4XP18, LOC101929566, ENSG00000212541, ENSG00000213430, MDFI, KCND3-IT1, ENSG00000231978, STAT1, AC011815.1,
RNU4ATAC5P, ENSG00000269026, ENSG00000213355, AC002558.3, BMPR2, PIPOX, PCDHGA8, ENSG00000253929, ENSG00000234811, ENSG00000267014, ENSG00000280132, OR8D1, CCDC140, GTF2IP4, DNAJC7, ZNF749, ENSG00000234689, MTX1, ELN-AS1, HSPB3, LHFPL5, TAGLN2P2, LOC100422013, ENSG00000248993, ENSG00000215349,
LRRC4B, GCNA, FRG1FP, GNPNAT1, ZNF253, ENSG00000252352, AC011468.1, ENSG00000259356, TCF24, AC109454.2, ENSG00000232606, SNORD53B, AC063976.1, SCARNA21, RBM39, ATE1, DCAF6, MTND4P14, HSFY1P1, CADM1, UTS2B, ENSG00000276494, FAF1, RPS4XP13, LOC105375753,
ZNF232, TRAPPC14, REG4, COLEC11, ENSG00000226989, ENSG00000235371, ENSG00000219682, AC009118.2, ENSG00000274114, ENSG00000228956, LOC646665, ENSG00000280399, AC112491.1, RNU6-1243P, PLOD1, IFTAP, LINC03125, AC011899.3, AC005355.1, AC090922.1, ENSG00000233995, RNA5SP298, AL139240.1, ENSG00000255292, AL049747.1,
BCAR1, ENSG00000279205, AC000041.2, AC087045.2, RNU1-88P, MUC19, GDE1, PYCR3, C2CD3, WNK1, ENSG00000219487, ENSG00000253695, ENSG00000230043, FRMD7, IDNK, AHSG, LOC100133127, ATP5PDP3, FAM53B-AS1, NBPF12, SLC11A2, AL122008.1, ENSG00000257355, ENSG00000280893, NTAQ1,
FGD5P1, KCNC4-DT, AC011471.2, RN7SL660P, AL589765.5, ZNF280D, PPP4R2, ENSG00000262953, ENSG00000283393, DNAJC5G, RN7SKP49, AC110760.1, CDK11B, ENSG00000197214, AL353746.1, MIR4281, TAB2-AS1, ENSG00000271195, ACSS1, MIR449A, AGAP2-AS1, ENSG00000232834, AC016383.1, AC020980.1, ENSG00000236277,
ENSG00000264176, MACROH2A2, ARL6IP6, AC010401.2, ZDHHC20, AC091271.1, RNU6-739P, LINC00850, MRPL45, AL359881.3, ENSG00000231801, TMEM151A, RPL10AP6, MIR8055, RN7SL520P, AC109462.3, AC116036.2, ENSG00000215562, ENSG00000267990, PPP1R9A-AS1, LINC01721, LOC105374235, ENSG00000224463, FAM174B, TDRD7,
PLEKHH3, PTBP2, BRI3BP, GPD1, ENSG00000231764, GPR156, ENSG00000253665, DDX3Y, ENSG00000279091, PKIG, RPL21P43, DLEU2, COX7B2, LIPJ, BRAF, ENSG00000256969, CLPTM1L, AP000462.1, ENSG00000283515, RNU6-806P, ENSG00000267147, ENSG00000182000, ENSG00000229927, ENSG00000159712, ENSG00000267604,
TNKS2-DT, ADCK2, UGT2B15, SOCS2-AS1, CRYBB1, MAGEL2, ENSG00000248803, TAPBPL, BOLA3P4, H3-7, AL049833.2, SNX24, LINC03099, RAET1K, OPRD1, LOC105370455, LINC02018, LINC02844, TVP23CP1, AP001476.1, MIR4259, ENSG00000176654, RNU4-45P, RNU6-849P, SUCNR1,
ZNF395, CACUL1, RABEP1, DGKD, RNU6-1299P, ENSG00000233766, RNU6-79P, ENSG00000281769, ZNF853, ASB8, ENSG00000279690, AC125257.2, AL109811.4, SHARPIN, ENSG00000273179, KRTAP23-1, ZBTB7A, TBCK, CPSF7, RN7SL837P, LOC100420540, ENSG00000172971, ENSG00000214973, AC091962.1, CLOCK,
RBM26-AS1, INSR, ENSG00000226972, ENSG00000259416, ENSG00000280152, RN7SL357P, GTPBP6, MCM8-AS1, WDR90, ZNF587, MIR561, TRPV4, MIR376B, ENSG00000260735, AL121852.1, FAM120B, RPL13P5, KCNAB1, RBM28, ENSG00000156273, AC018861.2, TCERG1L, PYY2, AC104794.5, PRR29-AS1,
HMGB1P31, TRGV8, FAM81B, MTERF3, HTR7, FGF13-AS1, RPL9P28, ARID3B, ENSG00000278896, AC104036.1, FGGY, GIP, RNU6-182P, FARP2, ENSG00000279520, LINC00364, AP006623.1, SCHIP1, ENPEP, MMADHC, AP000915.2, AC008083.3, ENSG00000260764, ANAPC7, RNA5SP399,
NDUFA9, AC079174.1, PPP1R26P1, KLK9, COQ7-DT, SLC30A9, MKLN1-AS, MYG1, DEFA11P, AC090213.1, IPO9-AS1, ENSG00000279166, YBX1P4, COQ8A, ENSG00000223721, ENSG00000252410, MAGI2, TRIM67, ENSG00000255641, AC115618.2, AL160286.3, TTYH3, RPL21P90, CCDC60, ENSG00000280116,
BRDT, MIR7977, RTL10, ENSG00000279160, AC034234.1, RNU6-842P, ENSG00000261559, ANKIB1, AL844908.2, LOC124900450, PHF7, MTCO1P17, ENSG00000226668, ENSG00000271664, SAYSD1, ENSG00000264443, EHD1, DPEP1, MIR4690, ENSG00000253266, SPACA1, HAUS8, FAM25A, VPS13B, PARVB,
SLC49A3, ADSS1, GPR27, AC023389.1, C12orf76, RPL26P13, RPL7L1P8, ENSG00000275550, MLC1, RNU6-664P, ENSG00000223688, S1PR3, RPL21P35, DIS3L2, CDC42BPA, ENSG00000258544, DLC1, SNHG26, MIR365BHG, AC097065.2, AC087362.1, AL583722.4, SMTNL1, ENSG00000228704, ENSG00000264801,
LOC100419679, MOB3A, ENSG00000279986, PRRT2, ALG5, ENSG00000234521, ENSG00000268061, MT-ATP8, PEX7, ENSG00000216307, ENSG00000204253, AC010551.3, CACFD1, ENSG00000213667, ENSG00000232756, ZNHIT1, ENSG00000223799, MYBPH, STPG3-AS1, ARMC8, ENSG00000227248, KLF18, ENSG00000234008, DSTNP2, MORF4L1,
RN7SL842P, AC112242.1, LINC03048, RPL6P5, PISD, LINC00658, STPG3, GCG, ELL3, SFXN4P1, DDX54, AC114877.1, CABYR, SPTB, ELMO1-AS1, AC007014.1, STX2, OR2U1P, AC006058.1, PCDHGC3, TLK1, MALT1, ENSG00000257657, AL365205.4, ISYNA1,
ENSG00000215515, GMPSP1, SLC25A39P2, EFR3A, FXYD6, NDUFA2, MUC12-AS1, TDRD5, TSLIG2, SETX, MIR146B, PPP6R1, AC063923.2, RECK, ENSG00000215800, PPIAP27, AL390778.2, AC020611.2, ENSG00000232015, RNA5S9, SIGLEC6, AC005381.1, ENSG00000145075, IGHV1-69D, HORMAD2,
ENSG00000253338, ENSG00000251666, ENSG00000228327, LINC01625, LOC107986178, TEX22, PPM1K-DT, AL359232.1, MTSS1, ENSG00000255051, SRGAP3-AS3, HLA-DPB1, RNU6-315P, RNU6-684P, LOC124900887, ENSG00000266907, SLC1A3, PRSS3, ENSG00000243802, CYP1A1, ENSG00000250914, MTNAP1P1, TIGD3, RNU2-15P, TLR8,
GAA, RNU6-562P, LINC00305, TMEM41B, ENSG00000271100, SRGAP3-AS4, ZNF430, NCAPG, PPL, AC073655.1, AL391069.3, HYCC1, MID2, LOC105375050, INTS12, ENSG00000258650, RNF216P1, AC010983.1, RNU6-646P, RNU6-1163P, RNA5SP395, TMEM183A, MIR1279, ST3GAL1, AADAC,
CPLANE1, VN1R110P, ZNF641, HSD17B7, PIGH, HSPD1P5, IHO1, ANKRD2, TNFRSF10C, PLIN3, ADCY4, PGM5P2, MIR7106, LINC00898, KCNH7-AS1, AC024475.1, CDK4, ENSG00000279708, EPHA6, ENSG00000262481, AC018926.3, RPS17P6, ENSG00000260537, ENSG00000236615, ENSG00000224063,
RPS2P37, LINC00886, AC012368.1, AC130710.1, AC005899.3, ENSG00000240579, FAM240C, ENSG00000255370, CNTNAP5-DT, ENSG00000225155, ENSG00000256206, C12orf75-AS1, FANCE, CSMD3, LINC01381, AL359636.2, AC018685.1, ZNF219, RNU7-194P, RNU4-44P, ENSG00000254957, PRPF18, ZNF599, ENSG00000279919, ENSG00000261761,
AC016229.2, AC124283.3, NHLH2, RFT1, SLC35D3, EID1, AC004160.2, MIR3125, ENSG00000279500, RPL18AP6, FCER1G, INHA, PNPLA4, C1orf50, ENSG00000224764, TVP23CP3, ENSG00000223836, ENSG00000279180, ADAMTS16, AC010425.1, MIR211, AL138963.1, ENSG00000256171, APOBEC3G, CCDC93,
SOSTDC1, NDUFAF8, ENSG00000229399, GMEB1, RNU6-547P, ENSG00000232202, ENSG00000201423, SNAPC2, AC024267.6, ENSG00000256835, ENSG00000263017, EDEM1, WDFY3, ENSG00000246203, DDAH2, hsa-mir-423, LINC01450, ENSG00000244513, ENSG00000228953, AC013652.2, ENSG00000220913, CORO1C, VPS37B, LINC01736, SLAIN2,
RN7SKP57, RN7SL334P, CNP, NACAD, MTND4LP26, RNASEH1P2, AC096559.1, MRFAP1L1, AC139149.1, RPL27P9, PTP4A1P3, RNU6-657P, AC079610.2, ENSG00000249249, RN7SL496P, DMPK, AL049796.1, MIR4434, AL355310.1, ERVW-1, SALL4P1, ENSG00000254120, ENSG00000281655, PPP2R2C, ARHGEF7,
MIR5695, HIPK2, RFESD, ENSG00000273257, ENSG00000231160, SLC37A4, ZSWIM5P1, ZNF200, MIR4450, MORC3, ENSG00000235010, AC011352.3, WDR86, RN7SL677P, EPHB2, KLHL14, LOC100130602, MIR520G, AC078909.2, ENSG00000279059, RNY3P12, ENSG00000276428, NXPE3, LCEP1, ENSG00000273796,
TXNDC9, SFXN1, MIR1224, ENSG00000257433, LINC01600, AC009088.1, DNAJC27-AS1, ENSG00000236858, AL590438.1, AC093752.2, FMN2P1, PITX1, RGL2, LINC01495, AC124798.1, DMBX1, PTPRM, ENSG00000228274, HSPA2-AS1, AC007996.1, ENSG00000270788, TCEAL9, ZBTB11, DHH, ZKSCAN7,
ENSG00000235064, TBX22, LOC100128770, RN7SL26P, AL133342.1, ENSG00000213558, KRT6B, SCNN1D, PLPPR3, ZDHHC18, AL049874.3, ENSG00000224637, L29074.1, ENSG00000253865, GPNMB, AC011978.2, RPL35AP3, FBXL6, PCNAP4, LEPROTL1, TOMM6P1, USP7, AC090971.5, ENSG00000262560, LINC01907,
KIAA2012-AS1, LOC107986337, TMEM242, FST, CALN1, ENSG00000178654, AL031670.1, SSX7, AC244502.3, LOC124900296, PIK3R6, ESYT3, DNAJB13, TMEM121B, SUSD5, TTC23-AS1, P3H3, ZNF90, MIR6780A, AF129075.2, HMGN5, ENSG00000230310, PIGR, CALM2, MYO6,
LINC02526, CD70, ATP6V1FP1, RPS27A, LINC02882, AL049836.1, AP003392.4, CHRNB4, WASF1, FOXN4, LINC02321, SPG21, ENSG00000270605, ENSG00000279450, SLC10A1, SPN, AC074032.1, ASNS, LINC01492, ZNF280C, ENSG00000237828, AC015909.4, AC126755.3, CAV2, AKR1B10,
KCNJ15, AL022315.1, ENSG00000255885, ENSG00000247903, ENSG00000224854, EBF3, ENSG00000213904, PRSS35, RARRES2, ENSG00000263958, ENSG00000279567, ENSG00000259338, ENSG00000248208, ENSG00000275448, ZNF252P, AC006111.3, AL139349.1, MAPK9, DUSP14, MIR6715B, ENSG00000228020, LOC100967223, LOC100422519, MTFP1, ENSG00000225864,
NPAS1, RN7SL57P, EIF5A2, AC104794.3, WNT6, PRR5L, OR2L2, AC091979.1, TM4SF1-AS1, MICALL1, FTO, ENSG00000256464, ESCO2, SYN2, RPL34P23, PDE4A, APOBEC3C, FCGR2A, SMG1P4, UCN3, RPL5P3, ENSG00000279958, ZBTB7B, MIR4665, UNG,
PTP4A1, LOC124900321, ENSG00000254037, RPL12P10, TRMT1, ENSG00000253894, IL17D, FGFBP1, DIO2-AS1, DAD1, ST6GALNAC3, NEDD4L, ENSG00000237259, CCDC134, PDE5A, LOC105376412, ENSG00000251967, PSD2-AS1, CCDC188, NECTIN3, ENSG00000237747, CYP21A2, PSMD2, MICA, ENSG00000228350,
AL022311.1, AL163974.1, ENSG00000259347, RPL17P2, ENSG00000230673, NOX5, RN7SKP148, SPRED1, CENPBD1P, ENSG00000224548, RNU6-1028P, SCAND3, RNU6-170P, CYP2C8, NLK, ESR2, RPS27AP3, LINC02165, AK4, ENSG00000224237, CASS4, HMGN1P17, ENSG00000214869, MRPS5, S100A14,
CALCP, RPL34P4, CMTM2, ENSG00000269321, RNA5SP86, OR5J2, AP000941.1, ENSG00000261970, OIP5, ENSG00000282199, RN7SL165P, MRPS30, CDX2, LOC100288241, CARD11, ENSG00000248547, CTNNBIP1-AS1, ENSG00000244510, MIR7976, ENSG00000279179, ENSG00000280032, ENSG00000187103, AC011632.2, LINC03146, CLIC2,
ENSG00000225639, ENSG00000267334, ENSG00000226971, GFRA4, ENSG00000205622, ENSG00000236850, ERH, MGAT3, RNU7-7P, HBS1L, ENSG00000215086, MRPL49, PARN, FAM124B, RNA5SP483, ENSG00000230739, MSH4, GNAL, PEA15-AS1, AC016586.1, ENSG00000226683, CBLN1, SNORD21, RPS5P3, TSKU-AS1,
AC120024.1, RN7SKP205, ENSG00000224908, CLEC1A, COL6A4P1, SECTM1, MAP7D3, ENSG00000245330, ENSG00000272741, ENSG00000218902, LRG1, ENSG00000220343, FIS1, LOC101929297, LINC01990, RN7SL159P, APLF, AC012065.3, ENSG00000206976, ENSG00000253760, ENSG00000268595, PCDHA1, ENSG00000228366, NPM1, ENSG00000270427,
ENSG00000275038, MEMO1, LOC100420122, ENSG00000269307, F11R, ZNF692, TNFRSF10D, REEP1, TBPL1, MIR4685, AL035658.1, SUCLG2-DT, SLC18A1, SUGT1P4-STRA6LP, FCRL4, AC135178.2, NDUFB10, snoZ196, ANXA7, RNU1-140P, LOC105373953, AC010320.1, LINC01241, RNY3P9, AC012560.1,
LAMA1, AL022318.1, LRRC37B, C9orf72, PCYOX1L, LOC124900449, GLIPR1L1, RPTN, SLC45A3, AHSA2P, MED26, NKD2, CHKA, SLC30A6-DT, SMARCA5, LOC110467521, AVPR1B, ENSG00000204791, MIR6722, ATXN2, BMP1, TTC31, ENSG00000230212, CFAP210, ENSG00000273942,
FOXA1, OTX2-AS1, OR1K1, ENSG00000064489, CPA2, ENSG00000270706, ENSG00000256044, ARPC4, AC004528.1, AC093849.1, ENSG00000226072, LINC01201, MIR3679, RNU6-163P, TLCD3A, AL050338.1, LINC01627, FTCD, AC016687.2, ENSG00000255371, AC074344.2, ENSG00000256494, AC044873.1, AL356966.1, DCLK3,
PRH1-PRR4, SMG1P3, ZNF106, FEV, PSMD3, GPR151, CARS1P2, TMEM179B, CELF1, ENSG00000228466, CDKN2B, ENSG00000218313, MIR513B, ENSG00000277572, CCT7P2, ENSG00000237438, ENSG00000264138, LINC01206, AC024075.3, ENSG00000233236, ENSG00000223679, BRD7P1, NPY5R, RNA5SP20, ENSG00000267170,
ROR2, ENSG00000232873, LEP, UTP14A, SNORD23, MIR3680-1, ENSG00000238287, ENSG00000228095, PAPOLG, MYBL1, ANO9, RPL23P4, ENSG00000268997, ENSG00000236603, LOC124900427, MRS2, ARHGAP30, FAM3B, NUDT16-DT, RIC3, MRAS, AC018809.1, CSNK2A2, FBXO21, LINC02556,
AC025465.4, AP003031.1, TPO, ENSG00000198618, SULT1E1, SULT1C2, LIMK1, MIF4GD, AC004847.1, LOC401957, PEX2, ENSG00000263154, CD63-AS1, EZHIP, QRSL1P3, HSPA8P6, RABGGTA, RNA5SP248, SMBD1P, CA2, RNA5SP498, RPL36AP17, ENSG00000280048, WAPL, LSP1,
NMBR, RUNDC3A, ENSG00000248926, MAGEB18, ENSG00000258036, AL096701.3, LOC124906685, EEF1A1P8, AP005482.3, VARS1, TP53INP2, MOB4, TMTC2, ENSG00000226954, CFAP36, ENSG00000205754, RN7SL488P, FABP6, SEBOX, BLOC1S5-TXNDC5, RN7SL449P, PRMT8, AC009097.4, RNU6-1157P, ENSG00000255016,
ENSG00000261965, CDH10, ENSG00000254794, LINC00987, NIPAL1, RNU6-24P, AC131159.1, LIPT2-AS1, POLR2K, AP001189.5, NADK, ENSG00000219565, ENSG00000231650, RAB1A, AC007619.1, B4GALNT2P1, CDKL4, PDE7A, DTWD1, ENSG00000213772, KRTAP10-1, MIPOL1, RNA5SP454, RPSAP45, LOC101928254,
RNU6-995P, HMG20A, HMGB3P6, TMEM87A, AL139230.1, AC007991.2, ENSG00000278876, MPV17, PLAT, H2AX, CACYBP, KCNH3, ENSG00000223751, LOC101928525, ARIH1, ZZEF1, ENSG00000233850, PNOC, LOC124900395, LOC107985579, EBAG9P1, ENSG00000271250, KCNQ1DN, ENSG00000270335, ENSG00000280193,
ENSG00000234999, RNA5SP437, ENSG00000283501, ENSG00000219702, ANGPTL5, PTPRU, AC035139.1, ENSG00000237835, TPT1P5, ZNF808, MSRB3, LACRT, ENSG00000200304, EML5, LINC00561, CCNE2, CDH13, KRT18P3, MIR767, RNU6-155P, AC104985.1, HSPB8-AS1, ENSG00000227604, GPR158-AS1, UBE2I
